microRNA set: CCL27
Species: Homo sapiens
Database: miEAA, NPInter mature

microRNAs (3):
- hsa-miR-216a-3p
- hsa-miR-532-3p
- hsa-miR-1224-3p
